DNAJC16 (Homo sapiens): relations recorded in curated interaction databases

DNAJC16 interacts with ACP3 (BioGRID) [PMID 28675297]; ACSL3 (BioGRID) [PMID 33957083]; ADAM30 (BioGRID) [PMID 33961781]; ADCY9 (BioGRID) [PMID 33957083]; ADGRL2 (BioGRID) [PMID 33957083]; ALDH3A2 (BioGRID) [PMID 33957083]; ANKLE2 (BioGRID) [PMID 33957083]; ASIC4 (BioGRID) [PMID 33961781]; ATF6 (BioGRID) [PMID 33957083]; ATF6B (BioGRID) [PMID 33957083]; ATP2A1 (BioGRID) [PMID 34079125]; ATP2B1 (BioGRID) [PMID 33957083]; B3GAT1 (BioGRID) [PMID 34079125]; BAG2 (BioGRID) [PMID 33957083]; BAG5 (BioGRID) [PMID 33957083]; BCAP31 (BioGRID) [PMID 33957083, 34079125]; BTNL8 (IntAct/BioGRID) [PMID 26186194, 28514442, 33961781]; BTNL9 (BioGRID) [PMID 33961781]; C19orf25 (BioGRID) [PMID 33957083]; CA14 (BioGRID) [PMID 33961781]; CA9 (BioGRID) [PMID 28692057]; CAMLG (BioGRID) [PMID 33957083]; CANX (BioGRID) [PMID 35271311]; CCDC47 (BioGRID) [PMID 33957083, 35271311]; CCNF (BioGRID) [PMID 36114006].
DNAJC16 interacts with CCPG1 (BioGRID) [PMID 33957083]; CD3E (BioGRID) [PMID 33961781]; CDHR4 (BioGRID) [PMID 33961781]; CDKAL1 (BioGRID) [PMID 33957083]; CFTR (IntAct) [PMID 26618866]; CGRRF1 (BioGRID) [PMID 32614325]; CHRNA1 (BioGRID) [PMID 33961781]; CHST8 (BioGRID) [PMID 33961781]; CISD2 (BioGRID) [PMID 33957083]; CKAP4 (BioGRID) [PMID 33957083]; CLCC1 (BioGRID) [PMID 33957083]; CLEC16A (BioGRID) [PMID 36538041]; CLEC2B (BioGRID) [PMID 33961781]; CLEC4A (BioGRID) [PMID 33961781]; CNTNAP3 (BioGRID) [PMID 33961781]; COPE (BioGRID) [PMID 33957083]; CUL3 (BioGRID) [PMID 35563538]; DCAF1 (BioGRID) [PMID 33957083]; DCT (BioGRID) [PMID 33961781]; DDRGK1 (BioGRID) [PMID 33957083]; DERL1 (BioGRID) [PMID 34079125]; DHFR2 (BioGRID) [PMID 34079125]; DNAJB1 (BioGRID) [PMID 33957083]; DNAJC25 (BioGRID) [PMID 33957083]; DNAJC3 (BioGRID) [PMID 33957083].
DNAJC16 interacts with DNAJC7 (BioGRID) [PMID 33957083]; DNMT1 (BioGRID) [PMID 33957083]; DUOXA2 (BioGRID) [PMID 33961781]; ECEL1 (BioGRID) [PMID 33961781]; EGFR (BioGRID) [PMID 25754235, 35384245]; EIF2AK3 (BioGRID) [PMID 33957083]; ELOVL5 (BioGRID) [PMID 34079125]; EMC1 (BioGRID) [PMID 33957083]; EMC10 (BioGRID) [PMID 33957083]; EMC2 (BioGRID) [PMID 33957083]; EMC3 (BioGRID) [PMID 33957083]; EMC4 (BioGRID) [PMID 33957083]; EMC7 (BioGRID) [PMID 33957083]; EMD (BioGRID) [PMID 33957083, 34079125]; ENTPD2 (BioGRID) [PMID 33961781]; EPHA10 (IntAct/BioGRID) [PMID 35384245]; ERGIC2 (BioGRID) [PMID 34079125]; ESR1 (IntAct/BioGRID) [PMID 31527615]; ESR2 (BioGRID) [PMID 29509190]; ESYT1 (BioGRID) [PMID 33957083]; FAF2 (BioGRID) [PMID 33957083]; FAR1 (BioGRID) [PMID 33957083]; FAS (BioGRID) [PMID 34917906]; FKBP8 (BioGRID) [PMID 33957083]; FNDC3A (BioGRID) [PMID 33957083].
DNAJC16 interacts with GAA (BioGRID) [PMID 33961781]; GANAB (BioGRID) [PMID 33957083]; GJD3 (BioGRID) [PMID 34079125]; GPR45 (BioGRID) [PMID 33961781]; GPR89A (BioGRID) [PMID 33957083]; GPR89B (BioGRID) [PMID 33957083]; GRAMD1A (BioGRID) [PMID 33957083]; GRPEL1 (BioGRID) [PMID 33957083]; HDGFL2 (BioGRID) [PMID 33957083]; HERC2P9 (BioGRID) [PMID 33961781]; HLA-B (BioGRID) [PMID 33961781]; HLA-C (BioGRID) [PMID 26186194, 33961781]; HLA-DQA1 (BioGRID) [PMID 33961781]; HLA-DRB3 (BioGRID) [PMID 33961781]; HLA-E (BioGRID) [PMID 33961781]; HLA-G (BioGRID) [PMID 33961781]; HSD17B11 (BioGRID) [PMID 34079125]; HSD3B7 (BioGRID) [PMID 34079125]; HSP90B1 (BioGRID) [PMID 33957083]; HSPA1A (BioGRID) [PMID 33957083]; HSPA1B (BioGRID) [PMID 33957083]; HSPA2 (BioGRID) [PMID 33957083]; HSPA5 (BioGRID) [PMID 33957083]; HSPA7 (BioGRID) [PMID 33957083]; HSPA8 (BioGRID) [PMID 33957083].
DNAJC16 interacts with HYOU1 (BioGRID) [PMID 33957083]; IFT88 (IntAct) [PMID 27173435]; IGF2R (BioGRID) [PMID 33957083]; IL12RB1 (BioGRID) [PMID 33961781]; ITM2A (IntAct/BioGRID) [PMID 28514442, 33961781]; ITM2C (BioGRID) [PMID 33961781]; ITPR1 (BioGRID) [PMID 33957083]; ITPR2 (BioGRID) [PMID 33957083]; JPH1 (BioGRID) [PMID 33957083]; KCNK16 (BioGRID) [PMID 33961781]; KLC1 (BioGRID) [PMID 33957083]; KRAS (BioGRID) [PMID 30639242]; KTN1 (BioGRID) [PMID 33957083]; LAMP1 (IntAct/BioGRID) [PMID 29568061]; LBR (BioGRID) [PMID 33957083]; LEMD3 (BioGRID) [PMID 33957083]; LIFR (BioGRID) [PMID 33957083]; LMAN1 (BioGRID) [PMID 33957083]; LMBR1L (BioGRID) [PMID 31073040]; LMNB1 (BioGRID) [PMID 33957083]; LMNB2 (BioGRID) [PMID 33957083]; LNPK (BioGRID) [PMID 34079125]; LRRC59 (BioGRID) [PMID 33957083, 34079125]; LSG1 (BioGRID) [PMID 33957083]; MACO1 (BioGRID) [PMID 33957083].
DNAJC16 interacts with MAGT1 (BioGRID) [PMID 33957083]; MARCHF4 (BioGRID) [PMID 32614325]; MIA3 (BioGRID) [PMID 33957083]; MTDH (BioGRID) [PMID 33957083]; MYBBP1A (BioGRID) [PMID 33957083]; NPC1 (BioGRID) [PMID 33144569]; NSG2 (BioGRID) [PMID 33961781]; NTRK3 (IntAct/BioGRID) [PMID 35384245]; OSBPL8 (BioGRID) [PMID 33957083]; OTULINL (BioGRID) [PMID 31056421]; P2RY2 (BioGRID) [PMID 33961781]; P4HB (BioGRID) [PMID 33957083]; PANX1 (BioGRID) [PMID 34079125]; PCDHB3 (BioGRID) [PMID 33961781]; PDE3B (BioGRID) [PMID 33957083]; PDGFRB (IntAct/BioGRID) [PMID 35384245]; PDIA3 (BioGRID) [PMID 33957083]; PDIA4 (BioGRID) [PMID 33957083]; PDZD8 (BioGRID) [PMID 33957083]; PIGU (BioGRID) [PMID 33957083]; PTPN1 (BioGRID) [PMID 33957083]; PTPN2 (BioGRID) [PMID 33957083]; PTPRN (BioGRID) [PMID 33961781]; PTPRO (BioGRID) [PMID 27432908, 28675297]; PTPRU (BioGRID) [PMID 28675297].
DNAJC16 interacts with RAB7A (BioGRID) [PMID 34432599]; RECQL4 (BioGRID) [PMID 29229926]; RHBDD1 (BioGRID) [PMID 31177093]; RPL13A (BioGRID) [PMID 33957083]; RPL15 (BioGRID) [PMID 33957083]; RPL18 (BioGRID) [PMID 33957083]; RPL27 (BioGRID) [PMID 33957083]; RPL3 (BioGRID) [PMID 33957083]; RPL4 (BioGRID) [PMID 33957083]; RPL5 (BioGRID) [PMID 33957083]; RPL6 (BioGRID) [PMID 33957083]; RPL7 (BioGRID) [PMID 33957083]; RPL7A (BioGRID) [PMID 33957083]; RPL8 (BioGRID) [PMID 33957083]; RPLP0 (BioGRID) [PMID 33957083]; RPLP2 (BioGRID) [PMID 33957083]; RPN1 (BioGRID) [PMID 32788342, 34079125]; RPN2 (BioGRID) [PMID 34079125]; RRBP1 (BioGRID) [PMID 33957083]; RYBP (IntAct) [PMID 34316702]; SAR1B (BioGRID) [PMID 35844135]; SCN4A (BioGRID) [PMID 33961781]; SCNN1D (IntAct/BioGRID) [PMID 28514442]; SDF2L1 (BioGRID) [PMID 33961781]; SEC22B (BioGRID) [PMID 33957083].
DNAJC16 interacts with SEC23IP (BioGRID) [PMID 33961781]; SEC61B (BioGRID) [PMID 34079125]; SEC62 (BioGRID) [PMID 34079125]; SEC63 (BioGRID) [PMID 33957083]; SFTPC (BioGRID) [PMID 33961781]; SIDT2 (BioGRID) [PMID 33961781]; SLC12A2 (BioGRID) [PMID 33957083]; SLC16A11 (IntAct) [PMID 28666119]; SLC4A7 (BioGRID) [PMID 33957083]; SMCR8 (BioGRID) [PMID 33957083]; SMPD4 (BioGRID) [PMID 33957083]; SOAT1 (BioGRID) [PMID 33957083]; SOX2 (BioGRID) [PMID 34732716]; SPINT2 (BioGRID) [PMID 26186194, 33961781]; SRPRA (BioGRID) [PMID 33957083]; SRPRB (BioGRID) [PMID 33957083]; SSR1 (BioGRID) [PMID 34079125]; ST7 (BioGRID) [PMID 29395067, 33957083]; ST8SIA3 (BioGRID) [PMID 33961781]; ST8SIA5 (BioGRID) [PMID 33961781]; STBD1 (BioGRID) [PMID 33957083]; STIM1 (BioGRID) [PMID 33957083]; STIM2 (BioGRID) [PMID 33957083]; STIP1 (BioGRID) [PMID 33239621]; STT3B (BioGRID) [PMID 33957083].
DNAJC16 interacts with STUB1 (BioGRID) [PMID 33957083]; STX5 (BioGRID) [PMID 33957083]; SUN1 (BioGRID) [PMID 33957083]; SYNE1 (BioGRID) [PMID 33957083]; SYNE2 (BioGRID) [PMID 33957083]; SYNE3 (BioGRID) [PMID 34079125]; TAPT1 (BioGRID) [PMID 33957083]; TBL2 (BioGRID) [PMID 33957083]; TCTN2 (IntAct/BioGRID) [PMID 26638075]; TCTN3 (IntAct/BioGRID) [PMID 26638075]; TEX264 (BioGRID) [PMID 33957083]; TFRC (BioGRID) [PMID 33957083]; TGOLN2 (BioGRID) [PMID 35696571]; TMEM106A (BioGRID) [PMID 33961781]; TMEM199 (BioGRID) [PMID 33957083]; TMEM30A (BioGRID) [PMID 26186194]; TMT1A (BioGRID) [PMID 34079125]; TNFSF14 (BioGRID) [PMID 33961781]; TOR1AIP1 (BioGRID) [PMID 33957083]; TRPM7 (BioGRID) [PMID 33957083]; TUBA1A (IntAct) [PMID 27291054]; TUBB3 (IntAct) [PMID 27291054]; UBE2J1 (BioGRID) [PMID 33957083]; UBR5 (BioGRID) [PMID 33957083]; UBXN4 (BioGRID) [PMID 33957083].
DNAJC16 interacts with UGT1A7 (BioGRID) [PMID 33961781]; USE1 (BioGRID) [PMID 33957083]; USP7 (BioGRID) [PMID 36243803]; VANGL1 (BioGRID) [PMID 33957083]; VAPA (BioGRID) [PMID 33957083]; VAPB (BioGRID) [PMID 33957083]; VEZT (BioGRID) [PMID 33957083]; VRK2 (BioGRID) [PMID 33957083]; WDR41 (BioGRID) [PMID 33957083]; YKT6 (BioGRID) [PMID 33957083]; ZRANB1 (BioGRID) [PMID 35944360].